Organism: Homo sapiens
Source: LncTarD

Positively regulated targets (3):
- ZNF703 (zinc finger protein 703): Lung adenocarcinoma, ceRNA(miR-491-5p), cancer progression(+); PMID 32275336
- CDH2 (cadherin 2): Hepatocellular carcinoma, epithelial to mesenchymal transition(+); PMID 30037433
- PTEN (phosphatase and tensin homolog): Esophageal cancer, ceRNA(miR-18a), cancer progression(-); PMID 34194502

Regulator (lncRNA or gene): WDFY3-AS2 (WDFY3 antisense RNA 2)
